Phenotype: larval abdominal 8 anterior commissure
Species: Drosophila melanogaster
Database: FlyBase phenotype annotations (phenotypic class, or the anatomical structure affected)
Description: Any larval abdominal anterior commissure (FBbt:00001110) that is part of some larval abdominal 8 neuromere (FBbt:00111040).
Identifier: FBbt:00001118
Parent terms: is a larval abdominal anterior commissure; part of larval abdominal 8 neuromere

Genes whose perturbation gives this phenotype (1):
- pnt (pointed): pnt<Δ56> PMID:8244007; pnt<Δ18> PMID:8244007
